posterior lateral line development (GO:0048916)
Danio rerio, FishEnrichr library GO Biological Process 2018

Set type: genes annotated to a Gene Ontology biological process

Genes (48):
- abhd12 (abhydrolase domain containing 12, lysophospholipase)
- ackr3a (atypical chemokine receptor 3a)
- ackr3b (atypical chemokine receptor 3b)
- adarb1a (adenosine deaminase RNA specific B1a)
- anos1a (anosmin 1a)
- apc (APC regulator of WNT signaling pathway)
- atoh1a (atonal bHLH transcription factor 1a)
- atp2b1a (ATPase plasma membrane Ca2+ transporting 1a)
- canx (calnexin)
- cd9b (CD9 molecule b)
- cxcl12a (C-X-C motif chemokine ligand 12a)
- cxcr4b (C-X-C motif chemokine receptor 4b)
- dkk1b (dickkopf WNT signaling pathway inhibitor 1b)
- erbb2 (erb-b2 receptor tyrosine kinase 2)
- esr1 (estrogen receptor 1)
- ext2 (exostosin glycosyltransferase 2)
- f11r.1 (F11 receptor, tandem duplicate 1)
- fgf10a (fibroblast growth factor 10a)
- fgf3 (fibroblast growth factor 3)
- fgfr1a (fibroblast growth factor receptor 1a)
- gnb1a (G protein subunit beta 1a)
- gnb1b (G protein subunit beta 1b)
- hdac3 (histone deacetylase 3)
- hmx2 (H6 family homeobox 2)
- hmx3a (H6 family homeobox 3a)
- hoxb8a (homeobox B8a)
- ildr1b (immunoglobulin like domain containing receptor 1b)
- insm1a (INSM transcriptional repressor 1a)
- itchb (itchy E3 ubiquitin protein ligase b)
- kremen1 (kringle containing transmembrane protein 1)
- lef1 (lymphoid enhancer binding factor 1)
- llgl1 (LLGL scribble cell polarity complex component 1)
- llgl2 (LLGL scribble cell polarity complex component 2)
- mib1 (MIB E3 ubiquitin protein ligase 1)
- ngfrb (nerve growth factor receptor b)
- rspo3 (R-spondin 3)
- rtn4a (reticulon 4a)
- rtn4rl2a (reticulon 4 receptor-like 2 a)
- sh3pxd2aa (SH3 and PX domains 2Aa)
- shroom3 (shroom family member 3)
- slc12a5b (solute carrier family 12 member 5b)
- smad5 (SMAD family member 5)
- src (SRC proto-oncogene, non-receptor tyrosine kinase)
- tgfb1a (transforming growth factor, beta 1a)
- tmie (transmembrane inner ear)
- tnfrsf19 (tumor necrosis factor receptor superfamily, member 19)
- wnk1b (WNK lysine deficient protein kinase 1b)
- yap1 (Yes1 associated transcriptional regulator)
